# GO0010216 maintenance of dna methylation

Organism: Mus musculus
Source: miEAA, miRWalk GO mature

microRNAs (8):
- mmu-miR-148a-3p
- mmu-miR-17-5p
- mmu-miR-29a-3p
- mmu-miR-29b-3p
- mmu-miR-30e-5p
- mmu-miR-468-3p
- mmu-miR-541-5p
- mmu-miR-7b-5p
